# ewi

Organism: Homo sapiens
Source: Harmonizome dataset GeneRIF Biological Term Annotations
Set type: biological term
Association: gene-biological term associations from literature-supported statements describing functions of genes
Measurement: association by literature curation

Genes (7):
ITGA6, IGSF8, ITGB1, CD9, PTGFRN, ITGB4, ITGA3
